Organism: Homo sapiens
Source: Harmonizome dataset GO Biological Process Annotations 2015
Set type: biological process

Genes (59):
ABRAXAS1, APBB1, APEX1, AXIN2, BABAM1, BABAM2, BRCA1, BRCC3, CDK9, CEBPG, CHEK1, CUL4A, DEK, EGFR, EYA1, EYA3, FGF10, FIGN, FIGNL1, FOXM1, H2AX, HMGA2, IER3, MGMT, NPAS2,
NSD2, NUDT16, OTUB1, PARPBP, PML, POLH, POLQ, PPP4C, PPP4R2, PRKCG, RAD51, RAD51AP1, RAD52, RNF168, RNF169, RNF8, RPA2, RPS3, RTEL1, SETMAR, SIRT1, SIRT6, SPIDR, TERF2IP, TEX15,
TMEM161A, TRIM28, TRIP12, TWIST1, UBE2N, UBE2V2, UBR5, UIMC1, USP1

Gene set: regulation of dna repair
Any process that modulates the frequency, rate or extent of DNA repair. (Gene Ontology, GO_0006282)
Link: http://amigo.geneontology.org/amigo/term/GO:0006282
